Therapeutic Target Database, successful target

Drugs by highest clinical status
Approved: Topotecan (modulator); Belotecan hydrocholoride (modulator); Irinotecan (modulator); Topetecan (inhibitor); B-Lactams (inhibitor)
Phase 3: Exatecan (inhibitor); Camptothecin (modulator); Etirinotecan pegol (inhibitor); Edotecarin (inhibitor); Rubitecan (inhibitor); Datopotamab deruxtecan; Karenitecin (inhibitor)
Phase 2: Gimatecan (inhibitor); DIFLOMOTECAN (inhibitor); TLC-388 (inhibitor); PEG-SN38 (inhibitor); EQ-917 (inhibitor); 9-AMINOCAMPTOTHECIN (inhibitor); LE-SN38 (inhibitor); Pegamotecan (inhibitor); Polyglutamate camptothecin (inhibitor); AR-67 (inhibitor); CRLX101 (modulator); CKD602 (inhibitor); Beta-Lapachone (modulator); Patritumab deruxtecan; XR-5000 (modulator)
Phase 1/2: PEN-866 (inhibitor); DS-7300
Phase 1: Namitecan (inhibitor); INTOPLICINE (modulator); Afeletecan (inhibitor); DRF-1042 (inhibitor); Genz-644282 (inhibitor); GZ402674 (modulator); ELOMOTECAN HYDROCHLORIDE (modulator); IT-141 (inhibitor); DFP 13318 (inhibitor); CZ-48 (inhibitor); XMT-1001 (inhibitor); DAN-222; LMP744; LMP400; Daniquidone (modulator); Tafluposide (modulator); MLN-576 (modulator); DS-6157; ABI-011 (modulator)
Clinical trial: (S)-DRF-1042 (inhibitor)
Discontinued in Phase 3: BECATECARIN (modulator)
Discontinued in Phase 2: NK-611 (inhibitor); S-16020-2 (modulator); Atiratecan (inhibitor); Lurtotecan (inhibitor)
Discontinued in Phase 1: DE-310 (inhibitor)
Terminated: CZ-112 (inhibitor); BE-13793C (modulator); TAN-1496 (modulator); BN-80245 (inhibitor); PIROXANTRONE (modulator); ED-110 (modulator); Datelliptium chloride (modulator)
Investigative: TH-1320 (modulator); 7-amino-4-hydroxy-2-naphthalenesulfonic acid (binder); 4-(4,6-diphenylpyridin-2-yl)phenol (inhibitor); CRISNATOL MESILATE (modulator); ROSETTACIN (inhibitor); (5Z,9Z)-5,9-heptacosadienoic acid (inhibitor); 2,3-Dimethoxybenzo[i]phenanthridines (activator); 5-hydroxy-1H-indole-3-acetic acid (binder); E-758 (inhibitor); Nogalamycin (intercalator); 4-hydroxysaprothoquinone (inhibitor); ATI-1150 (inhibitor); KT6528 (inducer); 10-hydroxycamptothecin (inhibitor); IDN-6384 (inhibitor); KT6006 (inducer); A35566-A (inhibitor); DTS-108 (inhibitor); Dibenzo-p-dioxin-2-carboxylic acid (binder); MEN-14295 (inhibitor); Homocamptothecins (hCPTs) (inhibitor); 3-(4-phenyl-2,4'-bipyridin-6-yl)phenol (inhibitor); NSC-341622 (inhibitor); 3-(6-phenyl-2,4'-bipyridin-4-yl)phenol (inhibitor); IDN-5174 (inhibitor); CHO793076 (inhibitor); 4-(6-phenyl-2,4'-bipyridin-4-yl)phenol (inhibitor); Quinizarin (binder); SER-203 (stimulator); 3-(4-phenyl-6-(thiophen-2-yl)pyridin-2-yl)-phenol (inhibitor); 3-(4-phenyl-6-(thiophen-3-yl)pyridin-2-yl)-phenol (inhibitor); 3,3'-(4-phenylpyridine-2,6-diyl)diphenol (inhibitor); TOPOSTATIN (inhibitor)

Function: Introduces a single-strand break via transesterification at a target site in duplex DNA. The scissile phosphodiester is attacked by the catalytic tyrosine of the enzyme, resulting in the formation of a DNA-(3'-phosphotyrosyl)-enzyme intermediate and the expulsion of a 5'-OH DNA strand. The free DNA strand then rotates around the intact phosphodiester bond on the opposing strand, thus removing DNA supercoils. Finally, in the religation step, the DNA 5'-OH attacks the covalent intermediate to expel the active-site tyrosine and restore the DNA phosphodiester backbone. Regulates the alternative splicing of tissue factor (F3) pre-mRNA in endothelial cells. Involved in the circadian transcription of the core circadian clock component ARNTL/BMAL1 by altering the chromatin structure around the ROR response elements (ROREs) on the ARNTL/BMAL1 promoter. Releases the supercoiling and torsional tension of DNA introduced during the DNA replication and transcription by transiently cleaving and rejoining one strand of the DNA duplex.
EC number: EC 5.6.2.2
Class: Topoisomerase
Synonyms: DNA topoisomerase I
Gene: TOP1
Target: DNA topoisomerase I (TOP1)
